Gene list: Rose wine intake 100630
Species: Homo sapiens
Database: Enrichr library UK Biobank GWAS v1
Set type: genes mapped to variants associated with a trait
Resource: https://www.ukbiobank.ac.uk/tag/gwas/

Genes (188):
A1CF, ABCA13, ABCC9, ABI1, ACOXL, ACVR2A, ADAMTS20, ADGRA3, ADGRL2, ADGRL3, AGBL3, ALK, AMZ2, ANKS1B, ANO3, ANPEP, AOC3, ARAP2, ASIC2, ATF7IP, BBS9, BCHE, BCL7B, BNIP1, BPNT1,
BTBD2, CACNA2D1, CAND1, CARMIL1, CASP16P, CBLN4, CCDC43, CDH10, CDH20, CELF5, CEP170, CHST11, CNTNAP2, COBL, COL13A1, COL23A1, COMMD10, COMT, CPNE4, CSMD1, CTBP2, CUX1, DCAF8L2, DDX42, DEFB116,
DGCR2, DGKD, DHRS7B, DLGAP1, DMD, DNAAF9, DOK6, EDN1, EFNA5, ENTPD1, ERBB4, EXOSC1, FAM13A, FAM9B, FANCD2, FARP1, FAS, FBP1, FBXO36, FGF13, FHIT, GABRB2, GLT6D1, GNPDA2, GOLGA7,
GPAM, GPC5, GPHN, GPR139, GRID1, GRM5, GSX1, GTSCR1, ICAM1, ID4, IFTAP, IGFBP4, IGFBP7, IGLL5, IGSF6, IL4R, ITGA8, KCNH1, KCNH8, KCNK6, KCNU1, KLHL20, LARP4B, LILRB2, LINC02869,
LRRC4C, MACROH2A1, MAP4K3, MCCC1, MDFIC, MGMT, MTMR1, MUCL1, MYC, NEBL, NLGN4X, NOVA1, NPAS2, NRIP2, OR56A3, OSBPL10, OSGIN2, OSR1, OTOL1, PABPC4L, PADI1, PDE5A, PLAC1, PLCL1, PLPP4,
PLS3, PLXNA2, PPARGC1A, PRR16, PRR20A, PRR32, PTPDC1, PTPRK, PTPRM, RAB6B, RASGEF1B, RBM47, RCSD1, RHEB, RORA, SALL3, SEL1L, SEMA3A, SH2D1B, SIK1, SIRPG, SLC30A1, SLC36A4, SLC39A11, SLC4A7,
SLC71A2, SLITRK3, SORCS1, SP4, SPAG16, SSH1, SSTR4, SUCLG1, SYCP3, SYNE2, TAMM41, TCHH, TENM2, TENM3, TFEC, THBS2, THEMIS, TMEM132B, TMEM64, TMTC1, TOX3, TPGS2, TRIB1, TTC3, TULP4,
TYW1, UBE2E2, UNC13C, UTP11, VAPA, VCX3A, YWHAQ, ZBTB20, ZNF438, ZNF630, ZNF648, ZNF813, ZWINT
